Organism: Homo sapiens
Source: ChEA3 tissue library, skin
Content: genes co-expressed with the factor in samples of this tissue

Co-expressed genes (300):
DNAJC24, RP11-124D2.7, LILRA2, ART3, CYP3A43, GALR1, RP11-566K19.12, NIBAN3, FNIP1, MKRN9P, ZNF665, SLC24A2, HIKESHI, IYD, ABHD1, BCL2L15, STMND1, STRC, PSPN, RP5-1000K24.2, AP006285.1, AP006285.2, ZNF382, THEM4, SEC22B,
FRRS1L, TVP23C, AC010886.2, PIGP, A1BG, ZNF169, PCDHA9, CTD-2026D20.3, F2RL3, C8orf34, RPL3P6, FAM227A, RP11-229P13.2, ETNK1, IFT20, SCN3B, RPS6P20, RHEX, CRYBB2P1, HAMP, STAG3L2, RP11-153I24.5, AC063976.7, CFAP97D1, NLRP12,
CSTL1, CYP8B1, CYP17A1, AP005901.1, TOR1AIP2, OTUD6A, CACNG8, SVOP, SLA2, ATP1A4, HLA-L, AC110926.4, FCAR, CH17-472G23.2, SPATA31C1, AC156455.2, TCF23, RPAIN, MYT1L, ADGRD2, DMBT1L1, FRG1HP, PCDHGA8, FLJ42102, TPTE2P2,
MDS2, PINLYP, IZUMO1, LGSN, SLC14A2, SPIB, CEACAM22P, TRAPPC2, SLC26A8, ZNF385C, NPFFR1, ASB18, FFAR4, FAM153CP, ZNF674, AGXT, KLB, DTWD1, MEFV, DHODH, SCAND2P, SKP1, TMEM67, KCNA7, VENTXP4,
FOXL2NB, ZNF557, YWHAQP5, LRRC57, RP11-809N15.3, ZNF234, ZNF785, RP11-307A17.2, CATSPERG, AC005176.2, VSIG1, ZNF843, HCAR1, RP11-9D8.1, TMEM35B, RP11-153M7.3, ST8SIA5, SNTG1, NPAP1, AC016712.1, CIMIP5, CRYZL1, PDE4C, TMEM78, SLC52A1,
TMPRSS11BNL, PDCD6IPP2, CTCFL, C5AR2, ONECUT3, PLA2G2C, WFDC8, RP11-270M14.1, NPHP3, LRRC37A5P, MORN3, OPRD1, SEPTIN14, CAPZA1, ADRA1A, NCMAP, BSND, TBC1D27P, SIGLEC11, RP11-339B9.1, RP11-252A24.2, TCAM1P, C12orf60, MTND4P30, IAPP,
OLA1P3, PTCHD1, RP11-586D19.1, RP11-286N22.8, ACBD7, CTD-2521M24.4, TMEM213, CCDC144CP, SLC25A53, CHRNB4, IFT25, CCDC198, TM2D1, RP11-466F5.6, RP11-169L17.3, SCIMP, RP3-449O17.1, MYH7B, ZNF793, PDE6A, USE1, PKD1L2, MORN1, KCTD19, KCNK3,
RP11-77H9.1, SRSF6, SPIRE2, TLR10, TAS2R4, SLAMF6, ACOXL, SLC30A2, CTRC, TRIM52, SAR1A, DGKB, SCN11A, HERC2P5, CFHR3, NYAP2, DFFB, HERC2P8, YAF2, KCNG4, TSLIG1, AC009967.3, AARD, MSANTD1, TMEM236,
OR13I1P, POU5F1B, MTFMT, METTL6, KIR3DX1, ABCB9, DOCK5, AK9, EPM2AIP1, C2orf81, ZNF891, ANKRD62, ATP6V0D2, GYG2P1, GTPBP8, CDH18, IL12RB1, MPV17, TBL1XR1, LYRM2, SIGLEC8, AC008280.1, PHKG1, CTB-134H23.3, KIF6,
RAP2C, C17orf75, CTD-2554C21.2, DRC8, PGBD2, EPS15P1, CTD-2542C24.2, LY9, NUGGC, DPYSL2, ZIM3, SLC36A2, CSNK1A1, CASP16P, ARID5B, COL28A1, CDC20B, ZNF442, C1orf167, TMEM52B, GLIPR1L2, PRLHR, ZBTB8B, LINC03042, C6orf163,
CCDC27, AC006386.1, AC012005.1, TRIM73, PLEKHD1, ZNF225, FTLP3, FBXO24, ZBED11, PTGR2, DYNC2LI1, PTGES3L, OR51E2, PSG10P, RP11-209M4.1, CNBD2, CYP1A2, CCDC142, EYS, MDM4, HSPE1P10, ZDHHC8BP, HMGB1P39, UNGP1, PPP1CB,
CCT6A3P, SFXN2, GPR37L1, RAP2B, SAG, GOLGA6L22, ZNF713, POLN, P2RX5-TAX1BP3, UGT2B15, OTOA, WBP2NL, SLC28A2, RP11-365F18.3, PSTK, BICC1, GLRA3, IAH1, CFAP68, SLC7A9, TMEM266, ZNF345, ANKRD10, ACSM2B, NOS2P3

Transcription factor: ZNF226 (zinc finger protein 226)
